Set: PMC9283517-42003 2022 3654 MOESM4 ESM.xlsx-Data S5-Supplementary Data 5 Hallmark IL6 JAK STAT3 Signaling STAT3
Species: Homo sapiens
Database: Enrichr library Rummagene transcription factors
Study: PMC9283517
Set type: gene sets mined from supplementary tables of open-access papers
Resource: https://rummagene.com/

Genes (72):
GRB2, ACVRL1, LTB, TYK2, A2M, CD36, IRF1, BAK1, STAT3, IL6ST, PLA2G2A, IL1R1, IL13RA1, IL10RB, SOCS3, HMOX1, CD38, ITGA4, ACVR1B, IL18R1, IL17RB, TNFRSF21, PTPN2, CD44, CD9,
IL17RA, IFNAR1, IL15RA, CD14, STAT2, IL7, SOCS1, CXCL11, IFNGR1, INHBE, CSF1, MAP3K8, JUN, OSMR, REG1B, MYD88, IL12RB1, CBL, CXCL2, LTBR, PIM1, IRF9, TNFRSF1A, TNFRSF1B, CXCL1,
FAS, CXCL10, LEPR, TNF, TGFB1, STAM2, IL6, IL2RG, CXCL3, CNTFR, PTPN11, STAT1, ITGB3, REG1A, PIK3R5, IFNGR2, PDGFC, TNFRSF12A, PTPN1, CXCL9, CCR1, HAX1
